Cpppaa
Caenorhabditis elegans, WormBase anatomy annotations

embryonic cell

Identifier: WBbt:0006645
Parent terms: is a embryonic cell

Genes expressed here (4):
- R144.3 (C2H2-type domain-containing protein): WBPaper00040986
- attf-4 (AT hook-containing protein attf-4): WBPaper00040986
- pal-1 (Homeobox protein pal-1): WBPaper00004499
- hcp-3 (Histone H3-like centromeric protein hcp-3): uncertain, WBPaper00005281
